Organism: Homo sapiens
Source: Harmonizome dataset GAD Gene-Disease Associations
Set type: disease
Association: gene-disease associations curated from genetic association studies
Measurement: genetic association by data aggregation from genome-wide association and other genetic association studies

Genes (21):
APOA1, CELSR2, DOCK7, LIPG, NCAN, ABCG5, APOB, ABCG8, LDLR, APOE, TRIB1, DNAH11, LIPC, TOMM40, FADS2, MACO1, HMGCR, APOA4, APOC3, FADS3, APOA5

Gene list: cholesterol, total
A total cholesterol measurement is the quantification of cholesterol in blood, total cholesterol is defined as the sum of HDL, LDL, and VLDL. (Experimental Factor Ontology, EFO_0004574)
